Organism: Homo sapiens
Source: Harmonizome dataset Phosphosite Textmining Biological Term Annotations
Set type: biological term
Association: protein-biological term associations by occurrence of biological term in abstracts of publications describing phosphosite on protein
Measurement: association by text-mining

Genes (237):
ABCA4, ACACA, ACO1, ADAM12, ADD1, ADD2, ADRB2, AKT1, ALDOC, ANXA2, ANXA5, AP2M1, ARHGDIA, ARPP21, ASS1, ATP1A1, BAD, BCKDHA, BMX, CALD1, CALM1, CAMK2A, CAMK2B, CAMKK1, CASR,
CAV1, CD163L1, CD19, CD22, CEACAM1, CENPU, CFL1, CFTR, CHEK1, CHGA, CLIC5, CLTC, CNGA1, CNGB1, CNN1, COX4I1, COX5A, COX5B, COX7C, CREB1, CRIP2, CRK, CRYAB, CSF1R, CSN2,
CTNNB1, CTPS1, CYCS, DAB2IP, DCTN6, DNAJC5, DPM1, DPYSL2, DRD3, EEF2, ENPP1, ENPP3, ERMN, ESR1, ETS2, FDX1, FGF2, FGFBP1, FGFR1, FLNA, FSHR, FYN, G6PD, GABRB3, GAP43,
GGA1, GHRL, GKAP1, GMFG, GNA13, GNAT1, GNB1, GNG12, GPLD1, GRIN1, GRK1, GRK2, GRK5, GRK7, GSK3A, GSK3B, GUCY2EP, GYS1, H1-2, HDAC5, HDAC7, HMGN2, HSF1, HSP90AB1, HSPB1,
HSPB6, INSR, IRF5, IRS1, ITPR2, KCNMA1, KDR, KRT8, LEPR, LIPE, LPO, M6PR, MAP2, MAP2K1, MAP2K2, MAP3K5, MAP4, MAPK1, MAPK14, MAPK3, MAPK8, MAPT, MARCKS, MGP, MMP14,
MRPL10, MSN, MT-CO2, MTOR, MYCN, MYH10, MYH9, MYL12B, MYL9, MYOM1, MYOM2, NDUFA1, NDUFS4, NEDD4L, NEFL, NEFM, NF2, NFKB2, NFKBIA, NOLC1, NOS1, NOS3, NOX5, NR3C2, OCLN,
PAH, PAK1, PAK2, PARD3, PARD3B, PBK, PDC, PDE5A, PDE6G, PDE6H, PDGFRB, PDHA1, PDIA6, PEBP1, PECAM1, PENK, PFKFB2, PFN1, PIK3R1, PITPNA, PLCB1, PLCG1, PLK1, POU2F1, PPP1CA,
PPP1R12A, PPP1R16B, PPP1R1A, PPP1R1B, PPP1R2, PRKAA1, PRKAA2, PRKACA, PRKACB, PRKCA, PRKCZ, PRKD1, PRKG1, PRL, PTK2, PTK2B, PTMA, RAP1B, RELA, RGS9, RHO, ROBO1, RPH3A, RPS6, RPS6KA1,
RPS6KB1, RXRA, SCG5, SCN2A, SERPINF1, SF1, SH3GL2, SHC1, SMAD2, SNAP25, SNCA, SPRY2, SRC, STATH, STK11, STMN1, STXBP1, SYK, SYN1, TAOK2, TH, TNNI3, TOP1, TTK, TUBB,
TUBB2B, TUBB3, TUBB4A, TUBB4B, UNG, VASP, VAV1, VIM, VTN, WASL, YES1, YWHAH

Gene set: cattle
